actin filament binding (GO:0051015)
Caenorhabditis elegans, WormEnrichr library GO Molecular Function AutoRIF

Set type: genes linked to the term through PubMed papers that mention both

Genes (111):
- abi-1 (SH3 domain-containing protein)
- acr-16 (Acetylcholine receptor subunit alpha-type acr-16)
- act-2 (Actin-2)
- ajm-1 (Apical junction molecule;Apical junction molecule ajm-1)
- alfa-1 (ALS/FTD Associated gene homolog)
- anc-1 (Calponin-homology (CH) domain-containing protein;KASH domain-containing protein;Nuclear anchorage protein 1)
- aqp-8 (Aquaporin-9)
- arx-1 (Actin-related protein 3)
- arx-2 (Actin-related protein 2)
- arx-3 (Actin-related protein 2/3 complex subunit)
- arx-5 (putative actin-related protein 2/3 complex subunit 3)
- atn-1 (Alpha-actinin, sarcomeric)
- cas-2 (C-CAP/cofactor C-like domain-containing protein)
- cdc-42 (Cell division control protein 42 homolog)
- ced-1 (Cell death abnormality protein 1)
- ced-10 (Ras-related protein ced-10)
- ced-7 (ABC transporter ced-7;ABC transporter domain-containing protein)
- chdp-1 (Calponin homology domain-containing protein)
- che-14 (SSD domain-containing protein)
- cpna-1 (Copine family protein 1)
- crp-1 (Cdc-42 Related Protein)
- crt-1 (Calreticulin)
- cyk-1 (WAPL domain-containing protein)
- daf-6 (SSD domain-containing protein)
- dat-1 (Sodium-dependent dopamine transporter)
- dbn-1 (DreBriN 1/DreBriN-like (where Drebrin is from Developmentally REgulated BRaIN protein) family homolog)
- dop-1 (Dopamine receptor 1)
- dyn-1 (Dynamin)
- ebp-2 (Calponin homology domain-containing protein)
- ehbp-1 (EH domain-binding protein 1)
- eps-8 (SAM domain-containing protein;SH3 domain-containing protein)
- erm-1 (Moesin/ezrin/radixin homolog 1)
- exc-5 (DH domain-containing protein)
- exc-6 (Excretory canal abnormal protein 6)
- exp-1 (Gamma-aminobutyric acid receptor exp-1)
- F46C5.9 (WD_REPEATS_REGION domain-containing protein)
- fln-1 (Calponin-homology (CH) domain-containing protein;FiLamiN (actin binding protein) homolog)
- fln-2 (Calponin-homology (CH) domain-containing protein;Filamin-A;ZM domain-containing protein)
- gck-1 (Germinal center kinase 1;non-specific serine/threonine protein kinase)
- ger-1 (GDP-L-fucose synthase)
- glr-1 (Glutamate receptor 1)
- gsnl-1 (Gelsolin-like protein 1)
- hmp-2 (Armadillo/beta-catenin-like repeat protein;Beta-catenin-like protein hmp-2)
- hmr-1 (Cadherin-related hmr-1)
- ifb-2 (Intermediate filament protein ifb-2)
- igdb-2 (Ig-like and fibronectin type-III domain-containing protein 2)
- inft-2 (FH2 domain-containing protein)
- kri-1 (FERM domain-containing protein)
- let-60 (Ras protein let-60)
- lev-11 (Levamisole resistant protein 11;Tropomyosin;Tropomyosin isoforms a/b/d/f;Tropomyosin isoforms c/e)
- lig-4 (DNA ligase IV)
- lim-9 (LIM domain protein;LIM zinc-binding domain-containing protein;Protein espinas)
- lin-39 (Homeobox protein lin-39)
- lit-1 (Serine/threonine kinase NLK)
- mab-5 (Homeobox protein mab-5)
- mig-10 (Abnormal cell migration protein 10)
- mig-13 (Abnormal cell migration protein 13)
- mom-4 (Mitogen-activated protein kinase kinase kinase mom-4)
- mrck-1 (Serine/threonine-protein kinase mrck-1;non-specific serine/threonine protein kinase)
- myo-3 (Myosin-3)
- nab-1 (Neurabin-1)
- nmy-2 (Myosin-11)
- osg-1 (Rho guanine nucleotide exchange factor osg-1)
- pat-10 (EF-hand domain-containing protein)
- pat-6 (Paralyzed arrest at two-fold protein 6)
- pfn-1 (Profilin-1)
- pfn-2 (Profilin-2)
- pfn-3 (Profilin-3)
- rab-10 (Ras-related protein Rab-10)
- rab-3 (Ras-related protein Rab-3)
- rab-5 (small monomeric GTPase)
- rho-1 (Ras-like GTP-binding protein rhoA)
- rin-1 (Protein kinase domain-containing protein;Protein sprint;Rab-GAP TBC domain-containing protein;SH2 domain-containing protein;TLDc domain-containing protein;VPS9 domain-containing protein)
- rsf-1 (Ras association domain-containing protein 1 homolog)
- sad-1 (Serine/threonine kinase SAD-1)
- sax-3 (Protein sax-3)
- scpl-1 (CTD small phosphatase-like protein 1)
- sem-5 (Sex muscle abnormal protein 5)
- sli-1 (E3 ubiquitin-protein ligase CBL)
- slt-1 (Slit homolog 1 protein)
- sma-1 (Spectrin beta chain)
- smo-1 (Small ubiquitin-related modifier)
- snt-1 (C2 domain-containing protein;Synaptotagmin-1)
- spc-1 (Spectrin alpha chain)
- sun-1 (Sun domain-containing protein 1)
- ttn-1 (Ig-like domain-containing protein;Titin;Titin homolog)
- uig-1 (PH domain-containing protein;Protein vav)
- ulp-1 (Sentrin-specific protease)
- ulp-2 (Ubiquitin-like protease 2;Ubiquitin-like protease family profile domain-containing protein)
- unc-11 (Phosphatidylinositol-binding clathrin assembly protein unc-11)
- unc-115 (Actin-binding lim zn-finger protein limatin involved in axon guidance)
- unc-13 (Phorbol ester/diacylglycerol-binding protein unc-13;Protein kinase C)
- unc-15 (Paramyosin)
- unc-33 (Amidohydrolase-related domain-containing protein;Protein unc-33)
- unc-34 (VASP tetramerization domain-containing protein;VASP_tetra domain-containing protein;WH1 domain-containing protein)
- unc-40 (Netrin receptor unc-40)
- unc-45 (UNC-45/Cro1/She4 central domain-containing protein)
- unc-53 (Adapter protein unc-53;Calponin-homology (CH) domain-containing protein)
- unc-6 (Netrin unc-6)
- unc-70 (Spectrin beta chain)
- unc-78 (Actin-interacting protein 1)
- unc-84 (Nuclear migration and anchoring protein unc-84)
- unc-87 (Protein unc-87)
- unc-96 (CRE-UNC-96 protein)
- unc-98 (Zinc finger protein unc-98)
- vab-1 (Ephrin receptor 1)
- vab-10 (Calponin-homology (CH) domain-containing protein;GAR domain-containing protein;Microtubule-actin cross-linking factor 1;Nesprin-1;Spectrin beta chain)
- vab-2 (Ephrin RBD domain-containing protein)
- wdr-46 (WD repeat-containing protein 46)
- wsp-1 (CRIB domain-containing protein)
- wve-1 (WH2 domain-containing protein;Wiskott-Aldrich syndrome protein family member)
